GOBP_CARDIAC_EPITHELIAL_TO_MESENCHYMAL_TRANSITION
Mus musculus, MSigDB 2026.2.Mm, GO biological process

cardiac epithelial to mesenchymal transition

Exact source: GO:0060317

Members (33):
- Msx2 (msh homeobox 2)
- Nog (noggin)
- Snai2 (snail family zinc finger 2)
- Emp2 (epithelial membrane protein 2)
- Olfm1 (olfactomedin 1)
- Msx1 (msh homeobox 1)
- Wnt2 (WNT family member 2)
- Snai1 (snail family zinc finger 1)
- Rtn4 (reticulon 4)
- Bmp2 (bone morphogenetic protein 2)
- Rbpj (recombination signal binding protein for immunoglobulin kappa J region)
- Twist1 (twist basic helix-loop-helix transcription factor 1)
- Adam15 (ADAM metallopeptidase domain 15)
- Tmem100 (transmembrane protein 100)
- Hey1 (hairy/enhancer-of-split related with YRPW motif 1)
- Pdcd4 (programmed cell death 4)
- Has2 (hyaluronan synthase 2)
- Tgfbr1 (transforming growth factor, beta receptor I)
- Acvr1 (activin A receptor, type 1)
- Eng (endoglin)
- Smad4 (SMAD family member 4)
- Tgfb2 (transforming growth factor, beta 2)
- Heyl (hairy/enhancer-of-split related with YRPW motif-like)
- Tbx3 (T-box 3)
- Spry1 (sprouty RTK signaling antagonist 1)
- Jag1 (jagged 1)
- Hey2 (hairy/enhancer-of-split related with YRPW motif 2)
- Tgfbr2 (transforming growth factor, beta receptor II)
- Fgf8 (fibroblast growth factor 8)
- Tgfbr3 (transforming growth factor, beta receptor III)
- Efna1 (ephrin A1)
- Notch1 (notch 1)
- Wnt16 (WNT family member 16)
